LATERAL MENINGOCELE SYNDROME
Homo sapiens, DisGeNET, all sources

UMLS: C1851710
Class: Disease or Syndrome

Score 0.3 or more (1):
NOTCH3

Score below 0.1, mostly text-mined (116):
CDKN2A, TP53, ESR1, PSMB9, ACTB, AKT1, CALD1, PTDSS1, MYOCD, ACTG2, CASQ2, VCAN, DES, GAS6, IFNG, JAK1, KIT, MDM2, MYC, MYLK, PGR, PIK3CA, PIK3CB, PIK3CD, PIK3CG,
PTEN, TYRO3, SLMAP, SMUG1, H3P10, ABL1, ALDH1A1, AXL, BCL6, CCND2, CD34, CDSN, CFL2, COMT, CSF1, CSF3, CTNNB1, DAP, TIMM8A, DMD, ELN, EZH2, FABP3, HRAS, HTC2,
KRAS, LDHA, NAA10, MKI67, ROR2, PCNA, PLAGL1, MAP2K7, PSME1, PTK2, RB1, RPE65, S100A9, SMTN, SLC12A3, SPINT1, SRC, SRF, STAT1, STAT3, TOP2A, TP53BP1, UVRAG, MLRL, TAM,
H4C9, FZD6, H4C1, H4C4, H4C6, H4C12, H4C11, H4C3, H4C8, H4C2, H4C5, H4C13, H4C14, TP63, HDAC9, MVP, MED12, CDK2AP2, TUBB3, SPINT2, SUB1, CKAP4, RPP14, PEG10, LAMTOR2,
CD274, SF3B6, ANO1, HHAT, MIB1, CARD14, AZIN2, H4C16, GADL1, OSTN, LINC01194, MIRLET7D, MIR152, MIR320A, H4C15, H3P8
